Compound: amitriptyline
Species: Rattus norvegicus
Database: DrugCentral

Targets (16):
- Chrm4 (cholinergic receptor, muscarinic 4): pIC50 6.52; gpcr
- Slc6a2 (solute carrier family 6 member 2): pIC50 5.6; transporter
- Hrh1 (histamine receptor H 1): pIC50 10.7; gpcr
- Chrm1 (cholinergic receptor, muscarinic 1): pIC50 6.52; gpcr
- Htr6 (5-hydroxytryptamine receptor 6): antagonist; pKi 7.2; gpcr
- Adra1b (adrenoceptor alpha 1B): pKi 7.377; gpcr
- Htr2a (5-hydroxytryptamine receptor 2A): antagonist; pKi 8.4; gpcr
- Htr1b (5-hydroxytryptamine receptor 1B): pKi 5.771; gpcr
- Htr2c (5-hydroxytryptamine receptor 2C): antagonist; pKi 8.1; gpcr
- Chrm2 (cholinergic receptor, muscarinic 2): pIC50 6.52; gpcr
- Htr1a (5-hydroxytryptamine receptor 1A): pIC50 5.7; gpcr
- Chrm3 (cholinergic receptor, muscarinic 3): pIC50 6.52; gpcr
- Adra1a (adrenoceptor alpha 1A): pIC50 10.7; gpcr
- Slc6a4 (solute carrier family 6 member 4): pIC50 5.07; transporter
- Chrm5 (cholinergic receptor, muscarinic 5): pIC50 6.52; gpcr
- Htr7 (5-hydroxytryptamine receptor 7): antagonist; pKi 7; gpcr
